UPF1
Homo sapiens, Enrichr library huMAP

Set type: proteins that physically interact with the named protein or belong to its complex
Resource: http://proteincomplexes.org/

Genes (16):
DDX21, DDX24, DDX27, DHX30, DKC1, EBNA1BP2, GNL3, GZF1, IMP3, REXO4, RPF2, RPS5, RRP9, RRS1, STAU2, ZCCHC3
